ZNF556 (zinc finger protein 556)
Homo sapiens, ChEA3 tissue library, all tissues

Content: genes co-expressed with the factor in samples of this tissue

Co-expressed genes (300):
RPS6KA5, FAM221A, PEX26, SLC35E3, TSLIG3C, RP11-331G2.6, CA5A, ZBTB8B, GEMIN6, CHST12, C15orf40, ZNF793, HERC2P8, ZBTB8A, HERC2P5, GATD1, ZNF506, C5AR2, MPV17L, ZBTB25, KPNA5, METTL21A, MGC2752, AP1M1, ZNF26,
TBC1D8B, AGO3, RASGRP3, SLC9A4, MGAT4C, ZNF445, TCF23, NPFFR1, TRIM73, AP4S1, CMB9-22P13.1, MCF2L2, TMEM192, LRRC57, METTL2B, EBPL, NMNAT1, RP11-307A17.2, TCEANC2, SAG, C4orf36, CTD-2521M24.4, ZNF283, CDKL5, TRIM72,
RP11-153I24.5, CYSLTR1, RP5-1000K24.2, OPA3, MPLKIP, ZNF891, ZNF70, SLC25A16, MORN3, ZDHHC24, ORC4, GTF2IRD2, SPIRE2, FAM110D, GABPB2, ZNF713, WTIP, C2orf92, HCAR1, C2CD3, USHBP1, BCAS4, OPHN1, ZNF383, HINFP,
ORAI2, YIPF4, TLCD2, C2orf81, DISP2, KLHL33, ZNF665, L2HGDH, XPNPEP3, IZUMO2, PSPN, OPRD1, AC012454.4, OR7E94P, TSPAN10, AACS, RP11-566K19.12, SPRYD4, RP11-270M14.1, ZNF726, ARMC10, OLA1P3, CEACAM22P, SBF2, CCNB3P1,
PCDHA4, RP11-286N22.8, USP8, KCNG4, MANSC1, ADAMTSL3, KB-1980E6.2, AC156455.2, AC073065.3, SLC27A5, ZNF791, AC074019.2, CLN3, PCSK7, PLIN5, CFAP97D1, DAPK2, ACBD7, ZNF785, DAND5, INMT, HNRNPA1P54, OLA1P2, SCAND2P, FTO,
MRPL48, MTCO1P25, TMEM45A, ZKSCAN3, CFAP54, CSPG4P12, RPP14, ZNF8, IHO1, ZNF382, HELB, RILPL1, P2RX5-TAX1BP3, IGHVII-30-43, CCDC122, SPACA6, PKD1L2, RP11-586D19.1, CMC2, RNF115, LRCH3, MTFMT, ORC6, YWHAQP5, ZNF554,
PDE6A, PDE4C, ZNF850, AL354828.2, BNIP3P28, AC010886.2, AC110926.4, CDHR4, TAF8, CATSPERG, ZNF347, RAD51D, TMEM266, PNPT1, SPC25, SFI1, ZNF431, RP11-483G21.3, NUGGC, ZNF273, TBXA2R, MRPS33, HEMK1, CYB5R5, ZNF774,
RP11-2I17.1, TRIM16L, ZNF716, CRX, PDE12, CNKSR3, SLC60A2, FUT2, ADGRD2, CTC-281F24.3, MTND4P30, SHISA9, TMEM213, RP11-804M7.1, ZNF527, MED18, LY6G5B, SLC26A8, WDPCP, RP11-1217F2.1, SH2D3A, CICP22, ZNF674, PCDHA9, MRPS17P1,
CACNB4, ABCC9, PCDHB1, CCL16, DLEU1, XKR9, AC073464.11, LTBR, ABHD1, NOL9, MOGAT3, ZNF587, LRRC36, NEDD4, AS3MT, C17orf75, F2RL3, ASB18, EFCAB11, ZNF814, BNIP3P37, LRTOMT, GK5, FAM153CP, ATP1A4,
RP11-77H9.1, PRR19, GOSR1, RP11-570L14.1, TOGARAM2, CYP3A43, SCIMP, HFE, AP006285.1, AP006285.2, SHE, C9orf85, AC016712.1, CNR2, FBXO27, NDUFV3, TERB1, REXO1L1P, ADAMTS4, UBXN2A, FBXL20, RPL35AP33, SLC36A2, FBXO48, KCNJ15,
PDP2, MORC4, ANKLE2, RPLP0P2, TRUB2, NCMAP, ASB3, RP1-296G17.3, RPS6P20, FAM227A, SLC19A4P, OR7D2, CACNA1D, KIN, ANKS4B, GPALPP1, ODF2L, SULT1B1, TMEM212, CYP27C1, EGFL8, ING5, AFMID, HAP1, AAMDC,
CRPPA, ZNF843, FRMPD1, ADRA1A, FGF22, IDO2, KCNMB1, PGBD4, INPP5B, XKR4, DDX50P1, PAAF1, HOOK3, RP11-648O15.1, ZNF90P3, FAM241A, RDH13, LYPD5, MOCS3, ALG14, FBXL18, RP11-1016B18.1, GNRHR2, BDH1, RP11-111M22.2
